GO term: vitamin A biosynthetic process
Species: Drosophila melanogaster
Database: Gene Ontology annotations
Description: The chemical reactions and pathways resulting in the formation of any of the vitamin A compounds, retinol, retinal (retinaldehyde) and retinoic acid. Animals cannot synthesize vitamin A de novo, but form it through oxidative cleavage of carotenoids.
Identifier: GO:0035238
Synonyms: vitamin A anabolism; vitamin A biosynthesis; vitamin A formation; vitamin A synthesis
Parent terms: is a vitamin A metabolic process; is a diterpenoid biosynthetic process; is a fat-soluble vitamin biosynthetic process
Aspect: biological process
Evidence codes: IDA direct assay; IMP mutant phenotype

Genes annotated directly (1):
- ninaB (neither inactivation nor afterpotential B): involved in, IDA PMID:11158606; IMP PMID:11158606
